# NONHSAG032232

Organism: Homo sapiens
Source: miEAA, NPInter mature

microRNAs (5):
hsa-miR-384, hsa-miR-5195-3p, hsa-miR-145-3p, hsa-miR-212-5p, hsa-miR-425-5p
